drug transport
Homo sapiens, miEAA, miRPathDB GO Biological process mature

microRNAs (4):
- hsa-miR-148b-3p
- hsa-miR-27a-3p
- hsa-miR-451a
- hsa-miR-9-5p
